Organism: Rattus norvegicus
Source: PTMsigDB
Category: kinase substrate sites curated by PhosphoSitePlus

Substrates and sites (1):
- Musk (muscle associated receptor tyrosine kinase): Y812; Y754; Y576; Y755; Y553

Kinase: MUSK/Musk
